Organism: Sus scrofa
Source: Gene Ontology annotations
Aspect: molecular function
Evidence codes: IBA biological aspect of ancestor; IEA electronic annotation

Genes annotated directly (5):
- RAB10 (RAB10, member RAS oncogene family): enables, IBA
- RAB39B (RAB39B, member RAS oncogene family): enables, IBA; IEA
- RAB3A (RAB3A, member RAS oncogene family): enables, IBA; IEA
- RAB3B (RAB3B, member RAS oncogene family): enables, IBA
- RAB3D (RAB3D, member RAS oncogene family): enables, IBA; IEA

Genes annotated directly: enables, IEA (7):
- RAB14 (RAB14, member RAS oncogene family)
- RAB25 (RAB25, member RAS oncogene family)
- RAB27A (RAB27A, member RAS oncogene family)
- RAB6B (RAB6B, member RAS oncogene family)
- RAB27B (RAB27B, member RAS oncogene family)
- RAB11A (RAB11A, member RAS oncogene family)
- RAB8A (RAB8A, member RAS oncogene family)

GO term: myosin V binding
Binding to a class V myosin; myosin V is a dimeric molecule involved in intracellular transport.
Identifier: GO:0031489
Parent terms: is a myosin binding
